Organism: Nakaseomyces glabratus CBS 138
Source: Gene Ontology annotations
Aspect: biological process
Evidence codes: IEA electronic annotation

Genes annotated directly (1):
- CAGL0L08228g: acts upstream of or within, IEA

GO term: D-ribose metabolic process
The chemical reactions and pathways involving D-ribose (ribo-pentose). As beta-D-ribofuranose, D-ribose forms the glycose group of all ribonucleosides, ribonucleotides and ribonucleic acids, and also of ribose phosphates, various glycosides, some coenzymes and some forms of vitamin B12.
Identifier: GO:0006014
Synonyms: D-ribose metabolism
Parent terms: is a pentose metabolic process
